# Craniofacial disproportion

Organism: Homo sapiens
Source: Human Phenotype Ontology gene annotations

Genes with this phenotype in their diseases (7):
- KCNA1 (potassium voltage-gated channel subfamily A member 1): Episodic ataxia type 1 (ORPHA:37612, occasional)
- FIG4 (FIG4 phosphoinositide 5-phosphatase): Yunis-Varon syndrome (OMIM:216340, 12/15)
- LMNA (lamin A/C): Hutchinson-Gilford progeria syndrome (ORPHA:740, frequent)
- IGF2 (insulin like growth factor 2): Silver-Russell Syndrome 1 (OMIM:180860)
- GeneID:105259599: Silver-Russell Syndrome 1 (OMIM:180860)
- ZMPSTE24 (zinc metallopeptidase STE24): Hutchinson-Gilford progeria syndrome (ORPHA:740, frequent)
- CA2 (carbonic anhydrase 2): Osteopetrosis with renal tubular acidosis (ORPHA:2785, occasional)

Identifier: HP:0005461
Parent terms: is a Abnormal facial shape
